Organism: Candidozyma auris
Source: Gene Ontology annotations
Aspect: molecular function
Evidence codes: IEA electronic annotation

Genes annotated directly (2):
- B9J08_001774: enables, IEA
- B9J08_002823: enables, IEA

Further genes annotated to more specific terms (1):
CJI97_000855

GO term: P-type transmembrane transporter activity
Primary active transporter that auto-phosphorylates (hence P) at a key conserved aspartate residue, generating a conformational change that allows transport of the substrate. Hydrolysis of the phosphorylated Asp residue, catalyzed by the actuator (A) domain, results in another state with occluded substrates. Upon dissociation of Mg2+ and Pi, the enzyme reverts to the initial state, in which the counter-transported substrate is released into the cytosol.
Identifier: GO:0140358
Synonyms: E1-E2 ATPase; P-type ATPase
Parent terms: is a ATPase-coupled transmembrane transporter activity
Child terms with annotated genes: P-type ion transporter activity (2)
